TIAM2
Homo sapiens, miEAA, NPInter mature

microRNAs (4):
hsa-miR-374a-3p, hsa-miR-374b-3p, hsa-miR-216a-3p, hsa-miR-103a-2-5p
